# negative regulation of cAMP-mediated signaling

Organism: Homo sapiens
Source: miEAA, miRPathDB GO Biological process mature

microRNAs (1):
hsa-miR-4328
